# flavin adenine dinucleotide binding

Organism: Canis lupus familiaris
Source: Gene Ontology annotations
Aspect: molecular function
Evidence codes: IBA biological aspect of ancestor; IEA electronic annotation

Binding to FAD, flavin-adenine dinucleotide, the coenzyme or the prosthetic group of various flavoprotein oxidoreductase enzymes, in either the oxidized form, FAD, or the reduced form, FADH2.

Genes annotated directly: enables, IEA (40):
- LOC478994 (flavin-containing monooxygenase 5-like)
- DUS3L (dihydrouridine synthase 3 like)
- AGPS (alkylglycerone phosphate synthase)
- LOC490346 (putative dimethylaniline monooxygenase [N-oxide-forming] 6)
- HACL2 (2-hydroxyacyl-CoA lyase 2)
- DHCR24 (24-dehydrocholesterol reductase)
- SDHA (succinate dehydrogenase complex flavoprotein subunit A)
- ACADSB (acyl-CoA dehydrogenase short/branched chain)
- GULO (gulonolactone (L-) oxidase)
- AOX2 (aldehyde oxidase 2)
- DUS4L (dihydrouridine synthase 4 like)
- CHDH (choline dehydrogenase)
- FMO1 (flavin containing dimethylaniline monoxygenase 1)
- DUS1L (dihydrouridine synthase 1 like)
- MAOA (monoamine oxidase A)
- MTO1 (mitochondrial tRNA translation optimization 1)
- D2HGDH (D-2-hydroxyglutarate dehydrogenase)
- ACAD11 (acyl-CoA dehydrogenase family member 11)
- ACOXL (acyl-CoA oxidase like)
- IVD (isovaleryl-CoA dehydrogenase)
- PIPOX (pipecolic acid and sarcosine oxidase)
- ACADS (acyl-CoA dehydrogenase short chain)
- AOX4 (aldehyde oxidase 4)
- FMO3 (flavin containing dimethylaniline monoxygenase 3)
- GCDH (glutaryl-CoA dehydrogenase)
- SQLE (squalene epoxidase)
- KDM1B (lysine demethylase 1B)
- ACAD9 (acyl-CoA dehydrogenase family member 9)
- ACAD8 (acyl-CoA dehydrogenase family member 8)
- FMO5 (flavin containing dimethylaniline monoxygenase 5)
- COQ6 (coenzyme Q6, monooxygenase)
- DUS2 (dihydrouridine synthase 2)
- ACADVL (acyl-CoA dehydrogenase very long chain)
- KMO (kynurenine 3-monooxygenase)
- FMO4 (flavin containing dimethylaniline monoxygenase 4)
- ACOX1 (acyl-CoA oxidase 1)
- ACADM (acyl-CoA dehydrogenase medium chain)
- XDH (xanthine dehydrogenase)
- MAOB (monoamine oxidase B)
- FMO2 (flavin containing dimethylaniline monoxygenase 2)

Genes annotated directly: enables, IBA; IEA (7):
ACOX3, AIFM2, FOXRED2, GFER, MTRR, NDOR1, POR

Genes annotated directly: enables, IEA; IBA (13):
- ACADL (acyl-CoA dehydrogenase long chain)
- ACOX2 (acyl-CoA oxidase 2)
- DLD (dihydrolipoamide dehydrogenase)
- ETFA (electron transfer flavoprotein subunit alpha)
- GSR (glutathione-disulfide reductase)
- KDM1A (lysine demethylase 1A)
- LDHD (lactate dehydrogenase D)
- NOS1 (nitric oxide synthase 1)
- NOS2 (nitric oxide synthase 2)
- NOS3 (nitric oxide synthase 3)
- TXNRD1 (thioredoxin reductase 1)
- TXNRD2 (thioredoxin reductase 2)
- TXNRD3 (thioredoxin reductase 3)

Further genes annotated to more specific terms (22):
AIFM1, CRY1, CRY2, CYB5R1, CYB5R2, CYB5R3, DAO, DDO, DUOX1, ERO1A, ERO1B, LOC477562, MICAL1, MICAL2, MICAL3, MMACHC, MTHFR, NQO2, PCYOX1, PRODH2, QSOX1, SQOR

Identifier: GO:0050660
Synonyms: FAD or FADH2 binding; flavine-adenine dinucleotide binding
Parent terms: is a nucleotide binding; is a anion binding
Child terms with annotated genes: FAD binding (38)
